Disease: Charcot-Marie-Tooth disease dominant intermediate F
Species: Drosophila melanogaster
Database: Alliance of Genome Resources disease annotations
Description: A Charcot-Marie-Tooth disease intermediate type that has material basis in heterozygous mutation in the GNB4 gene on chromosome 3q28.
Identifier: DOID:0110206
Synonyms: autosomal dominant intermediate Charcot-Marie-Tooth disease type F; CMTDIF; GNB4-RELATED CONDITION
Parent terms: is a Charcot-Marie-Tooth disease intermediate type; is a autosomal dominant disease
Evidence codes: IEA electronic annotation

Associated genes (1):
- Gbeta13F (G protein beta subunit 13F): implicated via orthology, IEA based on GNB4 (Hsa)
